Gene list: Fatty acid hydroxylase-associated neurodegeneration
Species: Homo sapiens
Database: Enrichr library Rare Diseases AutoRIF Gene Lists
Set type: genes associated with a disease
Resource: https://amp.pharm.mssm.edu/geneshot/

Genes (12):
PLA2G6, SPG7, COASY, PRKN, SPG11, PGRMC1, C19orf12, WDR45, PANK2, ATP13A2, FA2H, PGRMC2
